Organism: Mus musculus
Source: Enrichr library JASPAR PWM Mouse 2025
Set type: genes with a predicted binding motif of a transcription factor near the promoter
Resource: https://jaspar.elixir.no/

Genes (2499):
Shf, Pom121, Pycr3, Csf3r, Nipsnap3a, Plp2, Gbgt1, Bsdc1, Trappc12, Gpr26, Pcnx3, Spatc1, Dmtf1, Nlrp3, Rad23b, Acvr2b, Apoc3, Slc16a12, Adgrf3, Zfp703, Dpp9, Ddx27, Tmem208, Zfp69, Arid1a,
Rp1l1, Zfp697, Jrk, Bco1, Rnf32, Drd2, Rsu1, Evpl, Map7d2, Ube2b, Unc5cl, Odf1, Msn, Galp, Cers1, Lamtor5, Arhgef1, Crispld2, Cldn7, Siae, Crisp3, Bpifb1, OR2AJ1, Pipox, Tbxa2r,
Ppp4r3c1, Usp44, Git1, Abcb6, Gabrb1, Padi6, Dcst2, 2900026A02Rik, Usp49, Mark3, Clspn, Ctcf, Prpf18, Pdgfa, Ehmt2, Etfa, Kif5a, Pcdhga1, Tpra1, Plpbp, Mtarc1, Retnlb, Tmod3, Etnppl, Cyp4f18,
Ndufa9, Cd48, Zfp664, Tubb4a, Glp1r, Ldb2, Pasd1, Rnf138, Plxnb3, Alpk3, Sh2d3c, Prss41, Spop, Tcf7l2, Bik, Rhobtb2, Abhd16b, Kiss1r, Prkcb, Spz1, Pzp2, Shisa4, Rimbp2, Gpr174, Aadacl4,
SIAH1, Acot1, Clic1, Ppm1e, Efcab8, Map3k21, Septin5, Rcan2, Dynlrb1, Krt33a, Htra4, Cib1, Tmem131, FPGT-TNNI3K, Irf7, Ribc1, Dlat, Habp4, Slc25a17, Ppp1r21, Cdc37, Ffar1, Lyzl4, Nfatc4, FAM156A,
Ace, Eif5a2, Rdm1, Opn1sw, Ccdc188, Glrx, Lcn2, Stmn3, Rcor3, Slc10a1, Pygm, Plpp1, Gtf3c1, Pwwp3b, Cd2ap, Or6c1, Aebp1, Hcrtr1, Pbx2, Nop14, Plekhn1, Txn2, Omp, Iqcn, Rpl4,
Napsa, Phactr3, Gpt, Echdc3, Tnfrsf18, Aqp7, Pgrmc1, Sult2a1, Ugt3a2, Lgals12, Txndc16, Tecr, Mindy4, Adam18, Snrpa, Tac4, Gal3st3, Otop3, Gabrr2, Ndrg2, Col14a1, Aldob, Cldn2, Adat3, Supv3l1,
Ncdn, Ecm1, Kcnj14, Raet1e, Slc16a3, Dock11, Lrfn4, Trub1, Cnfn, Nr1i2, H2ab2, Pde9a, Meltf, Smc1b, SERPINA1, Slc25a13, Prkag1, Cyfip2, Slc43a2, Gpx7, Dnai2, Tigit, Plb1, Cdip1, Cacna2d2,
Gfra4, Azin2, St6galnac5, Ppm1h, Otud5, Zcchc12, Zp4-ps, Spata17, Ephx1, Pdcl, Myl6b, Il22, Asgr1, Galnt6, Kctd16, Vamp8, Atp6v1a, Bpifa1, Tnf, Dnmt1, Ajm1, Negr1, Strip2, OR10G2, Rnf44,
Hnrnpc, Dapk2, Myod1, Ang, Ubiad1, Prkd2, REG1B, Ints12, Ccdc24, Patz1, Plscr3, Kcnq3, Ift70b, Fam107a, Il15ra, Qrfpr, Pgcka1, Gad1, Hesx1, Rprml, Cope, Prr12, Plin5, Kcne3, Nppc,
Commd8, Btg2, Lrriq4, Fam76b, Slc51a, Il17f, ERVFRD-1, Champ1, Tbc1d5, Etv6, ZNF892, ZNF438, Six5, Dhdds, Btbd2, Glis3, Mgst3, Plekhs1, Cnot8, Drc11, Hdac3, Col9a2, Adprh, Slc39a1, Tbl1x,
Col13a1, Ky, Cd19, Hrnr, Samd4b, Wfdc13, Tsen2, Ebag9, Nr1d2, Pmpcb, CEACAM21, Lrrtm1, MORC2, Smyd5, Mfn2, Shtn1, Xrcc3, Lmo7, Phf20, Fgf16, Deup1, Tmco5a, Fbn2, Pip5kl1, Zfp36l2,
Sap30bp, Psca, Cbx8, Mycn, Usp24, Myo15b, Kif6, Gdpgp1, Elapor1, Faxdc2, Cfap418, Jph4, Snrpa1, Tmprss9, Slitrk2, Rnf208, Or5al1, Tnpo3, Tnfrsf13b, Atp5mc3, Plpp7, KRT6C, Rassf3, Cd99l2, Wdr54,
Slc25a37, Gnrhr, Pla2g4e, Cd300c, Marveld1, Ppp1r8, Ndnf, Aldh6a1, Glipr1l2, Lcn6, Plekhh2, Bbip1, Zmiz2, Zfc3h1, Hmgn5, Suco, C1ra, Phgdh, OR51V1, Clptm1l, Cdh19, Tpgs1, Klk4, Zfr2, Mybl1,
Ugt1a7c, Fsd1l, Itch, Sec14l4, Dach1, Mea1, Timm10b, Gpr101, Rab39a, Ank1, Txnl1, Kxd1, DCAF8L1, Ldlrad3, Fgf6, Smco2, Sbno1, Zfpm1, Eif5, Hoxc4, Abhd2, OR5L1, Dcdc2c, Slc38a3, Ttf2,
TP53TG5, Smim35, Cstb, Polr1b, Msh4, Lypd6, Mcmbp, Tmem240, Plscr1, Aldh9a1, Fut7, Rnf167, Bmf, Arhgef11, Jade1, Or2ag2, Nisch, Rfc5, C1QTNF9B, Spata46, Dtx3, Saxo2, Rab44, GTF2H2C, Klhdc9,
Cyp24a1, Ddah2, Pigq, Oxct2a, Pxdn, Ampd3, Dnmt3b, Or9i1, Nudt16, Cfap100, Or4c12, Igfbp4, Glt6d1, Slc25a23, Il13ra1, Sfrp5, Hpgd, Fam199x, Rabggta, Prdm5, Sh3gl3, Eva1c, Ager, Rell2, Hsd17b14,
Iffo1, Bglap, Pnpla6, Catsper4, Asphd2, Wfikkn1, Dpep2, Tmtc1, Sfmbt2, Cst3, Zyg11a, Zfp641, Zdhhc17, Nr5a1, Apoa2, Haus7, Odad2, Mta1, SUPT20HL2, Plppr3, Igfbp6, Adat2, Pin4, Nfe2l2, Gsx1,
Spsb2, Mon1a, Csf2, Traf4, Myorg, Xpot, Trim72, Dcaf12, Nckap1l, Cisd3, Kl, Fndc4, Prox1, Efnb2, Thap3, Plin4, Src, Ptpmt1, Ltf, Zdhhc9, Nlrp1a, Cxcr2, Nxph1, Zdhhc6, KRTAP5-11,
Prr33, Pcyt1b, Tslp, Tmie, Zdhhc12, OR4C6, Fgf8, Urod, Echs1, Pappa, Sox8, Togaram1, Lipf, Sycp2, Rab5c, Calu, Pbx1, Tnip1, Epn1, Cbx7, Slc17a3, Cds2, Hr, Zfp512b, Tti1,
Rock2, Sco2, Rassf6, Cdadc1, Cimap1a, Nol11, Crb2, Tldc2, Aoc1, Dtx1, Cep350, Srp9, Arx, Sppl2a, Nlk, Aqp11, Coprs, Tifa, Apool, Tnfrsf21, Fam110a, OR10K1, Rnpep, Nadk2, Adgrf5,
Fam241b, ARPIN-AP3S2, Spryd4, Fzd5, Srms, Dsc3, Ccdc71, Fam135a, Serpina5, Nat9, Pou4f3, Zftraf1, Donson, Adgrb3, TCL1B, Anapc10, Prxl2a, Letm1, Zfyve28, Cep85, Mrs2, Irak4, Cpt1a, Kcnc2, Rnf207,
Abl2, Krtap4-1, Slc17a7, Cebpe, SLC60A2, Cox7a2, Htr5a, Fbxl14, Tbata, Hecw1, Dcaf10, AQP12B, SLCO6A1, Extl1, Cfap91, Epop, Rbfox3, Eif3d, Tff3, Vcam1, PNMA6F, Ptgir, Frrs1, Tigd3, Galm,
Cpne5, Tctn1, Tinagl1, Blvra, ZNF233, Col28a1, Ctsd, Or8u3, Sap25, Rnaseh1, Card14, Ppp6r3, Spatc1l, Nkd1, Gmpr2, Lif, Trex2, Fbxo39, Ube2z, Nt5dc2, MUC3B, Sft2d1, H2ac4, Wipf2, Nmnat1,
Dnajc14, Fgd2, Fgf3, Or13a1, Dipk1c, Cysltr1, Kank2, Lyst, Mybpc2, Rrp9, Map2k5, Antxrl, Pkp4, Midn, Foxb1, SPIN2B, Sema6a, Fzr1, Usp4, Chchd6, Arhgap5, Spc24, Col5a2, Dusp28, Kctd8,
Rhod, Gpr37, Leprot, Isx, Cdhr5, Gstm1, Insr, Taok2, Camkk2, Lmcd1, Tceanc2, Alas2, S100a9, Wnt9b, Med12, Adamts6, Asb2, Synj1, Cela3a, Rnf217, Slc9a3, Hoxc12, Mkrn1, Gimap8, Mib2,
Itga3, Kctd1, Slc46a2, Nasp, Ccn4, Dqx1, MS4A6A, Pja1, Uprt, Prkca, Tial1, Sos1, Lmna, Hsd17b11, Rnf26, Gfra2, Krtap5-2, Pip4k2c, Pdxk, Cacna1s, Fgr, Palm, Lpar1, Sack1g, S100g,
ZNF724, Cdh24, Tank, Or52n2, Pld4, Lypd5, Cdc5l, Eif6, Slc28a1, Septin12, Rps6ka1, Ccr8, Coq8b, Slc26a2, KRTAP10-11, Spata21, Snx20, Tnfrsf1b, Scamp4, Ubac2, Sstr4, Psmb11, Ip6k1, Spns1, Ercc5,
R3hdml, ISOC2, Arl6ip4, Gpr143, Tmem182, Tsc22d4, Ndufb10, Gpr137c, Sec24c, Degs1, Cd207, Rfx6, Xiap, OR7E24, Mss51, Tlcd5, Slc16a4, Hyal2, Hal, Adss2, St18, Ascl1, Mmachc, TAS2R13, Apol7a,
Klk5, Pdcd1, Prickle1, Fbxl18, Smim44, Crb3, Ciz1, Kctd11, Niban3, Ripply3, Spata31h1, Ubxn2b, Plxnd1, Ubash3b, Uqcc5, Ndufv3, LY75-CD302, Hadh, Gabrr3, S100a13, Pabpc1l2b, Specc1, Trim17, Nmur2, Pkn2,
Ildr1, Ctps1, Ccdc92, OR10H2, Sp7, VN1R4, Morc1, Irgm1, Trmt112, Or4f17, Akap9, Magea10, Tsr1, Or2b6, Usp46, Ubash3a, Cdh26, Lce1m, Casp6, Kndc1, Lmf1, Timm50, Cd177, Wdr13, Nhej1,
Rftn2, N4bp3, Sema4f, Xaf1, Sycp3, Gfy, Ddx6, Fgf13, Dgkh, Kcne5, Hamp, Card11, Ccdc178, Pla2g2f, Prpf40a, Atp5f1d, Scfd2, Bcl7b, Adgre1, Plcg1, Fam186b, Adad1, PWWP4, Stat4, Mro,
Tbc1d10c, Cfap99, Baiap3, Amotl1, Zyg11b, Fgd1, Zp3, Vrk1, Prnp, Ocm, Uqcc1, Sema4g, Spocd1, Depdc7, Vwa3b, SLFN12L, Spmip4, Npas2, Dazap2, Trarg1, Usp7, Il31ra, Bloc1s5, Nfasc, Pinlyp,
Myl2, Snx27, Scml4, Cd244a, Gnai1, Rasgef1c, Parn, Myc, Bmpr1b, Ap2m1, Zfand3, Tomm70a, Fancc, Adamts5, Wfdc5, Cpne4, Nalcn, Klrb1, Chad, Trim38, Ahnak, Cckbr, Wscd2, Sgk3, Iyd,
Grap2, Pcsk4, Cul7, Dnajb5, Spry4, Hectd2, Mst1r, St6galnac2, Gdi1, C1s1, Ttc13, Kcnj15, Tmem74b, Tstd1, Krt82, Col18a1, Trmu, Trpv1, Ush1g, Btbd6, Rundc1, Pnkd, Map10, Smg6, Ccndbp1,
Socs4, Nrcam, Serpinb9, Osmr, Spink2, Chac2, Adam8, Msantd1, Pax7, Gmfg, Slc35e1, Or5b3, Esyt3, Rab9, Arhgap15, Sh3pxd2a, Ago1, Adamts15, Prkg1, Muc5ac, Mov10, Syce2, Uba3, PPP1R2B, Or2c1,
Tyms, Epha1, Wfdc9, Adat1, Erlin2, Mex3d, Tex13d, Eif4e3, Spon2, Rbm12b1, Tnni3, Acaa2, Hlf, Epas1, Ahrr, Tuft1, Pax4, Ip6k3, Cd300lf, Brd3, Serpinb6a, Ampd2, Tex264, Il27ra, Dusp8, Hid1,
Qsox1, Cib4, Pnma8c, Tiam1, Arhgef12, Bsnd, Usp51, Ripply1, Sox6, Irx1, KRTAP4-3, Rundc3a, Slc22a13, Zbtb37, Ktn1, Smarcd1, Dlgap4, Mterf1a, Spo11, Tmeff2, Htra3, Clasp2, Afg1l, Mdh1b, Lsamp,
Bdkrb2, Acvrl1, Tlx2, Tkt, Pllp, Plg, Il24, Cacng8, Hoxc9, Gstcd, Pcif1, CYP3A5, Slc2a8, Akr1b10, Psmg4, Jkamp, CLDN34, Sh3bp1, Fam81b, Cxxc1, Sp8, Lta, Hacd4, Zpbp, Flt4,
Zdhhc15, Ocel1, Kcnmb1, Ccdc148, Slc16a10, ZNF648, Nanos3, Stambpl1, Atp1a4, Slc18a3, Sri, Hs3st3a1, Neurod2, Yif1a, Limk1, Perp, Lhfpl6, Cttnbp2nl, Phf23, Muc4, Zxdc, Sh2d1b1, Slc27a1, Syt7, Dnase2a,
Mymx, Icam1, Pcyt2, Foxd1, FCGR2C, Cplane2, Gabarapl1, LILRB5, Il10, Cyp17a1, Csnk2b, ZNF791, Atp2b4, Dhcr24, Taf7l, Prkag2, Alyref, Xkr6, Cul4b, Chmp2a, Tspan32, Or4f6, Slc6a1, Trappc6b, Dcun1d1,
Cd40, Rcan1, SLCO1A2, Dmrta2, Tlr5, Hpdl, Wnk1, Cep57, Urm1, Bckdha, Cep131, Sack1a, Ppp1r12c, Ndufab1, Ptf1a, Pank2, Slc45a3, Proser2, Six4, Phka2, Mroh5, LY6S, Rab29, Tcaim, Nt5c1a,
Bcorl1, Or4b1, Avil, Homez, Kifc2, Gprin2, Slc25a2, Nucb1, Pcdh10, Tfdp2, Or51q1, Tars2, Cxcl16, Adamts20, Myo7a, Kcnrg, Sec14l3, Defa6, Tango2, Fam170b, Ptges3l, H2al3, Rassf10, Tmed4, Mageb6-ps,
Pheta1, Btbd16, Septin2, Chst13, Pabir2, Sgpp2, Ppp1r3b, C1qtnf1, Abi3, Smim22, Pax8, Fermt1, Stx18, Fam50a, Cep128, Osgin1, Col1a1, Samd4, Ulk4, Abcb11, Gcsh, Ntsr1, Slc10a4, Rasl11b, Galk2,
Dlx6, Cnga4, Gucy2c, Rdh5, VN1R5, Acads, Ccdc91, Telo2, Otos, Brinp1, Vil1, RSPH3, Gpr83, Gdf3, Psd2, Slc23a1, Ccnd3, En1, Kif20b, Coro1b, Slc7a8, Kcnd1, ZNF34, Dpf2, Eci2,
Txndc12, Tmem92, Areg, Pts, Col6a5, Mbd6, Ppp3ca, Pinx1, Sec23a, Xpo1, Ints14, Lactbl1, Nmbr, Cnot9, Tpsb2, Or8k3, Rpl15, Eif4g2, Gadd45a, Fam181b, BUB1B-PAK6, Or1n1, Carmil2, Sirt5, Comtd1,
Kdelr2, Adamts13, Gabpa, Klk10, Fbln2, Kif19a, Batf, Spdef, Sbsn, Trim43b, Or4c15, Scfd1, Chmp1b, SLC22A9, Chchd3, Surf4, Kdf1, Gprin1, Ndufc1, Rasgrp1, Fmr1, Pcsk7, Mpl, Mapk4, Taf9,
Kctd20, Vipas39, Cldn9, Impa2, Tle5, Snx21, Maf, Ppy, Rnf19a, Slc16a5, HLA-DMB, Shbg, Tff1, Rabgap1l, Ano1, Mtx1, Irak1, Lpar4, Igsf23, Dynlt3, Accs, Itpr2, Lrrc4, Slc26a5, Gask1a,
Smim1, Wbp1, Msantd4, Nlrp9b, Spink4, Slc45a1, Bmx, Stmn2, Fes, Clcn5, Nfkbil1, Cd160, Wnt16, Klhl33, Yju2b, Tmem8b, CCL23, Synpr, Fbp1, Scarb1, Dhps, Nherf4, Efcc1, Tnnt3, Rnf123,
Pxmp4, Dhrs7, Ndufaf4, Hba-x, OR51T1, Tmem201, Abtb1, Atp1a2, Rhpn1, Nme3, Mcrip2, Cfi, Lrcol1, Mink1, Nanos1, Mlxipl, Mybph, Rhbg, Slc17a2, C4a, Cpsf4l, St14, Gipr, Alg11, Nphp4,
Tmem82, Slc48a1, Smtnl2, Rtl4, Mafk, Prr29, Ndufa6, Pla2g6, Tekt1, Corin, Ccr1, Or5d18, Spam1, Paqr5, Sesn1, Tph1, Prdx3, Dnah3, Srrm3, Col2a1, Cacna2d3, Nudt11, Cep295nl, Pafah1b1, Or5an1,
Snrnp70, Oas1b, Ttbk1, OR56B4, Kctd21, Pcdhgb1, Septin6, Atl3, Kri1, Arvcf, Sphk2, Emp3, Epb41l4a, Tcn2, Siral2, Fam193a, Tnnt2, Ier3ip1, Slc2a2, Or1b1, Nrsn2, P2ry4, Cep135, Bpifa2, Ldhd,
Zkscan4, Pdgfrb, Camk2a, Bsg, Klhl28, Sumo2, Aipl1, Spag8, Btbd10, Faim, Rpl35, Clec4d, Hgd, Ubl4b, Trabd, Wfdc12, Trip6, Tdrd1, Chchd4, Rtn4rl1, Klf7, Hrct1, Klf11, Spata32, Ppp1r27,
Msantd5, Atp5f1e, Rictor, Inpp5f, Lrp6, Zbtb41, Kcnh8, Gpr149, Cxxc5, Erc2, Ajuba, Fmo4, Zkscan6, ZNF420, Ldlrad4, Asb10, Sec31b, Apcdd1, Spcs3, Dock5, Ruvbl2, Cdh17, Rprd1b, Glyat, Zbtb48,
Lnx2, Stx1b, Grk3, Pdzk1, Acta1, ZNF169, Sectm1b, Mmp13, Gbp2, CYP4F12, Caprin1, Krtap11-1, Saxo1, Itgb5, Prl, Irx4, Casp14, Marchf11, Atg9b, Irf1, Oga, Cyp7b1, Diaph1, Cibar1, Kcnma1,
L3mbtl4, Ptdss2, Pkn1, Syne3, Tshr, Cwc22, Or6b3, Atp6v1f, Lkaaear1, Siglece, Twist1, Lhfpl3, Igip, Xtbd1, Nudt14, Gsdmc, Picalm, Mrpl30, Itgal, Grik5, Rhof, Selenow, Musk, Scaf1, Pam16,
Gpr88, Aim2, Alox5ap, Dgka, Nemf, Atp5if1, Smarca5, Exoc1l, Brwd3, G6pc1, Gcgr, Nxf1, Or2at4, Crkl, Wnk2, Ccdc83, Nebl, Cfb, Mospd1, Epb41l3, Sys1, Ada, Sema4a, Cldn19, Obp2b,
Rnf145, Pfn3, Brd2, Prag1, Fscn2, Dgkk, Aqp5, Or51s1, Teddm1a, ZNF780A, Rmc1, Anxa3, Dut, Ahdc1, Cnot4, Rdh16, Ucp3, Crh, Bola1, Gabra4, Nrbf2, Cdrt4, Dennd6b, Nom1, Lman1l,
Zfp574, Cdc34, Or8a1, Vwa5a, Nxph4, Chd6, Or5v1, Scx, Yrdc, Pxmp2, Il11ra1, Fam110b, DEFB136, Pemt, Shox2, Mrpl41, CMTM2, Creg1, Mrps35, Gna13, Izumo4, Nacad, Dhcr7, Dcaf5, Klf3,
Nus1, Prdm12, TAS2R14, H1f0, Tfcp2l1, Gnai2, Rusc1, Fam193b, Cd300lg, Kel, Elp4, Acox1, Hspa12b, SERPINB1, Dnaaf6, Dlgap3, Znfx1, Acsm1, Slc6a12, Trim40, C5ar1, Pikfyve, Ccdc93, OR5H15, Atp2c2,
Rora, Polr1d, CFC1B, Tmem239, Uso1, Mcoln2, Cyb5d2, Nkapd1, Cd209a, Myh6, Cdr2l, Rab1b, Spink1, Cracr2a, Lman1, Nhlrc4, Epx, Xpo6, Timp3, Rpl35a, Rab26, Alox15, Cln3, Sdc2, Cops2,
Zfp354c, Ssc4d, Ints2, Cd163, APOBEC3H, Sbk1, Polrmt, Chd4, Stc1, Fpgt, Fam151b, Snx32, Adgrg3, Il33, Ifnl2, Dcaf12l2, OR8H3, Ankrd13d, S100a3, Aprt, Snrpd2, Ifna7, LYZL2, Fnip2, Klk1,
Prss21, CES2, Smarcd3, Ablim2, Acp4, Scamp5, Lzic, Spata31g1, CIST1, Abcg8, Foxg1, Trim31, Rtp3, Ireb2, Hmga1, Calml4, Ccdc120, Hsd17b8, Pitpnm1, Mfap4, Mat2a, Cylc2, Il18bp, Slc39a2, Slc12a6,
Nrxn1, Tmed8, Cnih2, Ddit4, Pde11a, Khk, Gast, Il25, Kncn, Bin1, Anxa5, Ldha, Cftr, Ahsa1, Csta1, SPATA31F1, Lmbr1, Atp8a1, Crabp2, Acad10, Ppp1r26, Mybpc3, Rprd1a, Srsf4, Lrrc69,
Tlr6, Tmem276, Wdr83os, Aamp, OR2T5, Fbf1, Pou5f1, Ttc39a, Nr0b1, Wdr27, Evi5l, Gdpd5, Trim23, Mageb2, Sppl2c, Mtfp1, Angpt4, Nelfe, Slc13a3, Htr3a, Klk15, N4bp2, Ear3, Capn8, Usf2,
Hexim1, Cib3, Fbxw20, Ucma, Msl2, Ribc2, Pacsin1, Tekt4, Klhl12, Tspo2, Vps54, Smco4, Dgat2, Nat8, Clec3a, F5, Bmp7, Serpina1f, Ccdc42, Col4a5, Afm, Gimap5, Ifi211, FAM9B, Vwf,
Yme1l1, ZNF358, Clec14a, Slc22a7, Mrpl23, Fbxl7, Eif1ax, Cd1d1, Ppp1r1b, KRTAP4-5, Cdk2ap1, Gbp6, Ak1, Klrc1, Nudt12, Mmp12, Ptpn6, Or5d14, INS, Ppp2cb, Ubl5, Tbx4, Copz2, Sh2b1, Vti1a,
Tagap, Atxn7l2, Chrna2, Trim8, Tifab, Gpr31, RIMBP3C, AU040320, Saa4, Sema3b, Prss2, Lynx1, Tsfm, Uqcr10, Fam221b, Brix1, B4galt5, Irak1bp1, Zfp512, Ankrd40cl, Pnpla2, Dera, Pld5, Polr2k, Cer1,
TCP10L, Nppa, Ssr2, Mylk2, Hspe1, Or56b1, Sytl4, Mylpf, Pidd1, Lhx4, Camta1, L3hypdh, Fbxw5, Best2, Gpr162, Mocos, Tbc1d24, Fus, Arhgap44, Nek2, Ppp2r5d, FCGR1A, Trim5, Per3, Cfh,
Ndufaf3, Nudt18, Lmnb2, Zfp280c, SLC5A4, Dpp4, Vdac2, Afmid, Ccdc82, Cabp2, Ttll8, Pik3ap1, Gpr55, Tmem200b, Snx24, Aldh1a1, Cs, Ccl8, Prdx5, Pcdha4, Pter, Mmp21, Atp4a, Gse1, Rxfp4,
Zfr, Itga2b, Pcdhb5, Kcnf1, Potefam1, ZNF286A, Ppox, Abce1, Cd209b, Ppp2ca, Map2k3, Cbr1, Map3k4, Exd2, Gramd1a, Hspg2, Nhlrc1, Ncln, Tmem106b, Tmem164, Jag1, Prrt1b, Chst1, RAET1G, Krt8,
Hoxb4, Trappc2l, Vav3, Ntrk1, Dlst, Or2v2, Treml2, Rac2, Fzd4, Grk2, Zmynd15, Allc, Mfge8, H2bc13, LPA, Hspa5, Cadm2, Lrrc27, Tbc1d10b, OR5AC2, Tuba1c, Oxsm, Lck, Rnase12, Clba1,
Ebf2, Pus7l, Ndst2, Nras, Smim10l1, Ppp2r5c, Col6a1, Gprc5d, Sphk1, Zeb1, Spag11a, Gal3st1, Adgrg6, Slc25a45, B3gnt9, Scn5a, Trappc10, Hmgb3, Zmat5, S100a1, Cirop, Sh3bp2, Prss33, Sstr3, Cnksr3,
Lrrd1, Gapdh, Dppa2, Fgf23, Hspb8, Slc40a1, Nudt21, Map3k11, Ptk2b, Dlx4, Mpp3, Sh3pxd2b, H2ac25, Aldoc, Dnmt3l, Dido1, Cand1, Spata45, Pear1, Prkag3, Fignl2, Srr, Irag1, Fbxo40, Stkld1,
Smim5, Gpr50, Samd13, Eno1, Mydgf, Tex19.1, Ubxn8, Trim21, Bard1, CTAG1B, Mypn, Pfdn4, Mamdc2, Sox14, Cplx2, Cenpi, Tmem45a, Ankrd9, Slc38a7, Megf9, Spesp1, Tubgcp6, Gria1, Gabra2, Camta2,
Stat5a, Gc, Cycs, Tmem268, Zik1, Cfap157, Gnb1, Aif1l, Ddx49, Cel, CLEC4C, Entpd6, Crybb2, Msmb, Lama1, Lnx1, Clec2l, Ccdc15, Topaz1, OR7A17, Naa50, Phactr1, OR10AG1, Mfap1a, Ltbp3,
Fam221a, Ano5, Clcf1, Ciroz, Unc93a, Adamts16, Cd8a, Krt7, Tektip1, Vapa, Shank1, Fabp3, Spaar, Phospho1, Akain1, Tmem259, Tlr3, Tnfrsf12a, Crhr1, Gpr119, Ammecr1, Nrep, Pus1, Msgn1, Strn3,
Or2w3, Cldn25, Ano8, Mrgprx1, Zic5, Pmm1, Pck1, Nlrp4e, Cmc4, Pou4f1, Atp2b1, Fbxw4, H4C15, Ndfip2, Sdr39u1, Zfp92, Padi4, Atp5pb, Prmt6, Stra8, Degs2, Gadd45b, Tmem139, Prss56, SERPINA3,
Gsdma, Rrad, Rars1, Slit3, Gpat4, Fundc1, Rabep2, Ramac, Isg20, Cuedc1, Proc, Cops3, Nin, ZNF429, Mterf2, Plp1, Slc6a8, Prmt1, Lrp12, Thsd7a, Or56a3, Prrt4, Adcy8, Pnma8b, Kit,
Dpep2nb, Tle2, Hsp90b1, Skic2, Adamtsl2, Orm2, Prss38, Smim13, Hbq1a, Bcl11b, Cuedc2, Optc, Kitl, Gpr156, Atp2a1, Btnl9, Ldhb, Gkn1, Cox6a2, Crybg2, Agbl2, Necab3, Cyb561, Plcxd3, Tnfrsf1a,
Npdc1, Mad2l1bp, Stt3a, Ext2, Eno3, Zfp503, Tbca, Saxo5, Bmp10, SERHL2, Polr2h, Mrpl33, Tbc1d23, Gmnn, Jpt1, C1d, Smtnl1, Slc28a2, Ddx56, Lrrc8b, Rbck1, Prkar2a, Tmem217, Trim54, Foxh1,
DEFB124, Naalad2, Bmp3, Inpp5j, Otud7a, Ccdc158, Sult1b1, Grep1, Sel1l, Emb, Tmem178, Ptges2, Chrdl1, Gabrd, Idh3b, Efhc1, Fsd1, Smc1a, Scap, Cluh, Prss22, Ehd2, Slc30a10, Cdkl5, Chia1,
Adra2c, Palm3, Pdia6, Tnfaip8l2, Cyp2w1, Itih1, Itsn1, Cox20, Fpr2, Eef1a2, Mark4, Atp11b, SERPINB3, Pagr1a, Xdh, Tmem135, Phc1, LOC112694756, Ctrl, Slc38a1, Clec2d, Prdm15, Jhy, Arnt2, Gltpd2,
Moxd1, Mettl6, Tmem176b, Trh, Slc37a4, Igfbp5, Pum1, Ctxn2, Rnf7, Rasl10a, Cdh15, Hrh2, Alx4, Pgf, Fam3b, Tlr4, Tinag, Medag, Notum, Iqcg, Zfp579, Atat1, Tbc1d8b, Prkcd, C3,
Cldn5, Or10a3, ZNF469, Cenpa, Irf2bpl, Soat2, Eno2, Upp1, Pi16, Lrfn1, Hsd3b1, Padi3, Gnb3, F12, Upk1a, Pfkfb3, Klk9, Tpm2, Txlng, Rassf2, Camk2n1, Sostdc1, Or10q1, Hcls1, Rnase10,
Get4, Dele1, Dnajb4, Thsd4, Camsap2, Mpp2, Sdhb, Slc22a6, Tex15, Apoa5, Fcho1, Mtmr10, Gprasp2, Vsig10l, Agxt, Actn1, Ly6d, Spink13, Cacna1e, Gramd4, Ctdnep1, Draxin, Cebpzos, Nln, Scube3,
Rbmxl1, Gmppb, Ncr1, Dcc, Slc41a1, Rnf227, Mrps26, Cdx1, Lrriq3, Utp25, Gnl3l, Csrp1, Plekha5, Map7d1, Zpbp2, Cd200r1, Syt15, HLA-DMA, Pals2, Emilin1, Zfp467, Rangrf, Tpk1, Slc16a8, Tcp1,
Actc1, Tpcn2, Lhcgr, Syce3, Rnf112, Glrx3, Gna11, DEFB132, Ank3, Zbtb5, Fbxl5, Mtres1, SSX4B, Amot, Dnajc22, Fam131a, Gfus, Tmem198, Smim20, Ints6, Ksr1, Cybrd1, Apol6, Gstp1, Inha,
Slc5a9, Fzd10, Ten1, Atp6v0b, Hrk, Ifit1bl2, Hap1, Hcfc1r1, Zbtb43, Vegfb, MIURF, Fbxo30, Entpd7, Cdk12, Kcnv2, ZNF845, Ackr1, Crygn, Galns, Epha2, Krtap3-3, Tbx6, Arhgap22, Slc18a2, Stk24,
Ndufa2, Mrgpre, Cib2, Kiss1, Sgtb, Amz2, Ndrg4, Xrcc1, Adarb1, Tirap, Ltv1, Syngr3, Lrrc17, Akap4, Gpihbp1, Rorc, CYP4F8, Hmg20b, Rtl8c, Mall, Gaa, Zfp786, Mrgbp, Plpp2, Crx,
Zmat4, Slc22a5, Gulp1, Rai14, Mycl, Fam149a, Stard3nl, C2cd4c, Lbp, Cimip1, Pcdhb16, Otud7b, Tmem106a, Eif2ak2, Lrrc3c, Itm2c, Efl1, Clec4f, Mid1ip1, Hilpda, Sorbs3, Bcl7c, PRAMEF7, Cideb, Rdh13,
Sumf1, Megf6, Or2y1, Golt1a, S1pr3, Kcnab2, Pde3a, Nelfcd, Dpep3, Ppm1d, Ttpa, Il4ra, Oit3, Lrrc71, Hpcal1, Klk6, Tagln2, Cyp8b1, Sgcd, Arv1, CLCA4, Sirpb1a, Pou6f1, Kansl3, Shroom1,
Dpys, Nr5a2, Atp5mj, Trim41, Syt3, Apoc4, Svopl, CYP4F2, Zfp202, Or2a14, Sts, Eras, Atp6v1b1, Hipk2, Ppp1r9b, HBA2, Fzd2, Dntt, Wdr24, Slc25a39, Jdp2, Foxa1, Unc13a, Tma16, Vta1,
Tceal6, Rap1gap2, Mapk1ip1l, Lrfn3, TRIM6-TRIM34, Agpat5, Ptprcap, Npy2r, Prxl2b, Stx6, Bend6, Ctf1, Tnxb, Pdlim7, Ccna1, Mansc4, Aifm2, Stmnd1, Actmap, Ccni, OR14C36, Gpr180, KRABD1, Cpne1, Bclaf1,
Eif4g3, Wfdc8, Pih1d2, Nadsyn1, Pde4c, OR5K4, Mcoln3, Pole, C1qtnf5, Ube2q1, CYP2A7, Prkcz, Mmgt1, Tm7sf2, Snx6, Brip1, Pim3, Sltm, Slc13a2, Cntnap4, Ccl27a, Awat1, Aspdh, Mindy3, Unc13d,
Rhou, Pan3, Trmo, Sncg, Phax, Cimap1b, Kdr, Slc6a11, Hs1bp3, Arl6ip6, Gjb6, KIAA2012, Noxa1, Tex38, Hacd3, Nell1, Ccdc3, Shisa5, Dysf, Prss35, Ift54, Eps8l3, Atp7b, Ugt1a6a, Slc47a1,
Tgm1, Spock2, Mad2l2, Mpp7, LOC107987479, Vmac, FAM236B, Kcnk12, Nlrp10, Frmd8, Neurog1, Tsen34, Exosc5, Fbxo41, Mc2r, Itih3, Pfkfb1, Zfp385a, Hhip, Agpat1, Senp1, Qrfp, OR4X2, Mmd2, Esrrg,
Sash1, Kmt5b, H2ac21, Lrig2, Bcap29, Ebf4, Commd6, RASA4B, Cartpt, Adh7, Oscar, Bhmt, Aldh4a1, Prrg3, Ncam1, Slc25a34, DDTL, Stox1, Pick1, Mknk1, Slc6a20b, Pctp, Pax6, OR8G5, Braf,
Gnpda1, OR5P2, Pla2g4c, Atp5me, Vars2, Stk32c, Lzts1, Pdpk1, Prr15, Dcst1, Spaca4, Ly6g5b, Arl10, Or10ad1, Cxcl3, Map4k5, Acy3, Ngly1, Prrc2a, Slc25a10, Capza1, Armc3, Dynlt4, Gapdhs, Ces1g,
Tceal7, Pcolce, CYP21A2, Abcb4, Snx17, Muc13, C1galt1c1, Ano6, Zfp260, OR4A16, Il20, Eif2b4, Nubp2, Lin52, Tmem72, Dok7, Gzmb, Notch1, Sik2, Gdnf, Scd1, Pafah1b3, Hdlbp

Gene set: PPARG::RXRA
